# positive regulation of filopodium assembly

Organism: Danio rerio
Source: Gene Ontology annotations
Aspect: biological process
Evidence codes: IBA biological aspect of ancestor; IGI genetic interaction; ISS sequence or structural similarity

Any process that activates or increases the frequency, rate or extent of the assembly of a filopodium, a thin, stiff protrusion extended by the leading edge of a motile cell such as a crawling fibroblast or amoeba, or an axonal growth cone.

Genes annotated directly (2):
- nrp1a (neuropilin 1a): involved in, IGI with nrp1b (part of neuropilin signaling pathway; part of integrin-mediated signaling pathway; part of positive regulation of blood vessel branching) PMID:26051942; IBA
- ripor2 (RHO family interacting cell polarization regulator 2): involved in, ISS

Genes annotated directly: involved in, IBA (4):
dock11 palm1a palm1b selenow2b

Identifier: GO:0051491
Synonyms: positive regulation of filopodia biosynthesis; positive regulation of filopodia formation; positive regulation of filopodium formation; up regulation of filopodium formation; up-regulation of filopodium formation; upregulation of filopodium formation
Parent terms: is a regulation of filopodium assembly; is a positive regulation of plasma membrane bounded cell projection assembly
Regulates: positively regulates filopodium assembly
